Organism: Mus musculus
Source: PathWhiz, Enrichment Map gene sets
Note: members projected from human orthologs

Genes (17):
Bad, Bcl2l1, Cbl, Cdkn1b, Crk, Crkl, Gab2, Grb2, Jak2, Mdm2, Mtor, Myc, Pik3r1, Skp2, Sos1, Stat5a, Trp53

Pathway: Nilotinib Inhibition of BCR-ABL
Identifier: PW032595
